# USF1_A549_hg19_2 (part 1 of 2)

Organism: Homo sapiens
Source: Harmonizome dataset ENCODE Transcription Factor Binding Site Profiles
Set type: transcription factor binding site profile
Association: gene-transcription factor binding site profile associations by binding of transcription factor near transcription start site of gene in cell line
Measurement: transcription factor DNA-binding by ChIP-seq

Genes (3457):
GCGR, KIAA1143, GRN, UNC93B1, DCTN4, IPMK, UBE3D, CFAP52, RPS4Y1, ZNRF3, LOC646762, UBE2D2, SLC25A6, SAMM50, SREK1, SNX13, OTUB2, MRPL30, ZBTB26, ZNF207, WDR6, LOC100506844, ZRANB2, USP15, MIR378D2,
MLPH, NOP14, UCHL5, PPIP5K1, MIR4638, DRG2, ANKRD31, CBFA2T2, H4C3, NDUFA5, EIF5A2, TSACC, PKM, BLOC1S1, TEDC1, TRAPPC4, INPP5B, SRGAP1, DPP7, ATF7IP2, TBCD, RPS6, MRPS2, PPP1R12B, MAZ,
DNAJC12, GK5, SDHC, GPRC5A, FBXL13, SERPINE1, H3P6, ILK, ARMCX5, SCRN2, SLX9, USP24, ATXN2, PSMD6, ZCCHC14, MGAT1, SNORA14B, TUG1, PPP1R3C, KANSL1L, NRDC, ABCA17P, VPS41, NAGLU, KIF20A,
KATNBL1, PRKAB2, ABCF3, GTF2B, HADHA, GRHPR, TSC1, MIR1538, SNORD35B, GALT, ZNF770, RNMT, KANSL3, STARD10, RGL1, H1-10-AS1, SLC35B2, LINC00652, GK, CHD9, RPL27A, TUT1, GTPBP10, PIKFYVE, H1-3,
RPL27, CCDC57, QSOX2, PALB2, SNORD4B, ANKRD33, RABEPK, TBC1D17, BCOR, WDR31, DPAGT1, FASN, SPRYD4, MPV17, FAM76A, NDUFAF1, SERTAD3, HOGA1, FIRRM, FAM241B, ZNRF2, PPP1R27, VDAC2, DPP9, GPCPD1,
VPS16, DGKH, VCPKMT, RPS3A, RNASEK, EIF2S1, CLP1, PBLD, SNORD114-29, DDX5, BCAT2, XYLB, C20orf96, GMEB2, EIF4B, FAM120C, SETMAR, UTP11, ARNT, ERC1, C8orf74, NXT2, ARHGAP1, HNRNPA1L2, CFL2,
LPIN2, CFDP1, ITPR1, VPS26A, PRKCE, ZNF706, TRUB2, COQ4, ZC3H6, CUL5, TSFM, RAD23A, CPNE8, ICA1L, CCDC86, NOXA1, SCAMP3, NAA38, POMZP3, BCL6, STEEP1, RNF181, CD68, TRMO, CORO1C,
H1-4, USP22, DCP1A, UVRAG, ZC3H18, POLR2A, TRPC4AP, BOLA1, GFM2, ELOVL5, TLL2, KICS2, NACA, CIAO3, APBB3, FBXO10, PRKAR1A, PHC3, SPTLC2, LAMP1, WDR89, LINC00862, ULK3, TBCEL, DENND5B,
DNLZ, HCG11, NFE2L2, CALCOCO1, MTHFR, HOXC13, RPS19BP1, RBMXL1, UBE2G1, EIF2D, LASP1, TMEM60, LOC728730, EEF2KMT, AP4M1, CXCL2, BNIP3L, SEC22C, ALDH3A2, RAB21, NAPRT, SNX5, SDHAF2, ASXL2, EEF2,
BMI1, PPRC1, EFCAB10, ALS2, CABLES1, VAC14, VPS72, SUMO2, ATF6B, GABRA5, PRDX4, PPP1R13L, MIR4449, ZC2HC1C, RGS10, ABRACL, GTF2A1, MSI2, LSM1, PCID2, ENOPH1, NPRL3, NSL1, NADK2, KLF11,
FGGY, AUTS2, CRB3, H2AC12, TRIM47, HADHB, NACC2, ADNP2, GLB1, COASY, STT3A, ZNF839, HSPD1, CUEDC2, EFCAB7, BATF3, NAPA, DVL2, LMNB1, CTSV, RAB5A, MIR1181, RALGAPA1, H3-3A, SUPV3L1,
RAB9A, NMT1, COX5A, TPRG1L, SUZ12, TCEAL3, WDFY1, POLR1E, CLTC, MFSD11, SNORD49A, YIPF2, ECH1, FTCDNL1, LUC7L3, MIR3912, PCYT1A, NSFL1C, CDCA8, DERL3, MIR3191, RFXANK, SMG7, MTF2, IRS2,
NUS1, SFXN4, CERS6, ZNF384, LAMTOR1, COPS7A, RAD51D, FNDC3B, ZNF324, CCDC126, MIR484, TFAP4, MIR4754, PARP6, MACROD1, SEL1L, FMO4, CHMP2A, SCARB2, TMED1, EIF3E, KIF15, UTP15, RFESD, STRN,
LMF1, SLC26A11, AMDHD2, HNRNPL, PRMT5, ZBTB35, ST7-OT4, MIR10B, L2HGDH, SLMAP, H4C14, GSTP1, WSB2, EMBP1, DCAF13, TREX1, BMP2K, PRDX6, GNG12, PDZK1IP1, MLEC, NR1D2, BPNT1, FCHSD2, UBA52,
VAT1, CATSPERG, RASSF3, MEA1, MIR4530, PARP2, RPS6KA5, ATP6V0E1, SLC37A3, PAK1IP1, PON3, RPL22L1, COMMD10, TMEM185B, MIR1238, NKTR, TSPAN4, SLC12A7, FANCC, SMNDC1, ILF2, TOM1, EMC2, IER3, PMS2P2,
HEXA-AS1, PITX3, B3GALNT2, LBH, XPOT, RIOK3, CHAF1A, LONRF3, KIF2C, ZNF777, AAR2, MEF2D, SNORD25, TMEM150A, H4C2, UNC79, ARL6IP6, COIL, EPB41L5, ALKBH5, EMC4, BTG1, SIM2, CUL4A, PTP4A2,
CDKN2C, CYREN, SCRIB, ZNF507, NFAT5, CHEK2, CNPY2, SNORD114-26, ZNF526, BCL7A, PWWP2A, SEC13, NME1, SPG21, ZNF251, THNSL1, DHRS12, PRRG2, TRIP6, CFAP206, TRIP11, RPIA, SEPTIN2, PBXIP1, KLHDC10,
SHC2, USP47, PIGW, MIR3649, SLC43A1, HPS1, SUB1, SFXN2, ACOX1, PWP1, U2SURP, DHX37, TMEFF2, SLC36A1, LGALS3BP, IRF1, MOB2, PRSS27, WARS1, MRPL3, HACL2, PTEN, ARHGDIA, NOSIP, ZNF124,
LOC440600, THRAP3, YBX2, PCNX4, ZFYVE21, CSTB, B3GNT3, INTS14, ATF4, AKR1C2, DDX3X, ZNF410, HDLBP, SLC35C1, DNAJC13, UBXN8, WASH2P, ZNF791, C19orf47, TARS1, RAB11A, MC1R, ZCCHC8, H2AC18, COG5,
ZFAND6, ZNF527, SLC3A2, ATP6V1G1, FBXO25, FMR1, CCDC121, SFMBT1, TOR1AIP1, VTN, GFPT1, SNRNP27, PGP, ADORA1, ANKRD40CL, CPSF7, RABAC1, MED13, BEX3, LIN28B, ZNF513, GET4, ISG20, TSGA10, EBP,
UCP2, URGCP, HBP1, ABCA1, TUBA1C, MINDY2, CDK1, ID2, LAPTM4B, VPS29, USP14, HAPSTR1, GUCD1, TEKT4P2, SPG11, U2AF1, MEGF9, CHRAC1, GTF3C2, SBNO2, LDHB, CTSD, TENT5B, MIR3180-3, ZNF461,
HMBOX1, DDX42, BSG, TMEM120A, UGDH, DIDO1, ALG10B, AKR1B10, STOM, YWHAE, EXD3, OSGEP, HNRNPUL1, THOP1, CCND3, ERI1, RRM2B, ERMP1, TOR1A, TMEM184A, ANKRD54, POLR3A, ASB16-AS1, YAP1, HINFP,
RAPGEF3, CCT3, SUPT16H, MTARC1, SUV39H2, EXOC3L1, ACTG1, ISOC2, LOC389765, DDTL, NTRK1, IPO7, CDC73, TSPEAR-AS2, PCBP1-AS1, ZNF815P, H3C15, SOCS3, FEM1A, TSSC4, IPO4, FBXL5, SSBP2, BAG1, RIOK2,
YARS1, GCLC, NR3C2, GLUD1, DEPDC1, AKR1A1, NUF2, CEP57, TRIM7, HPS5, BDP1, RSPRY1, RPF2, DLX2, EFL1, COMTD1, SLC35A3, DDX11L10, KIDINS220, LTBP4, SLX4IP, CCDC167, PATL1, INTS12, CCNYL1,
KYAT3, RPL36AL, HNRNPH2, LDAH, LRRC58, BRD8, TOR4A, MDN1, NSD1, TTC19, AGFG1, AATF, SARM1, TFB1M, MTM1, LRP8, FAM13A, SREK1IP1, SLC71A2, UBL5, PDP2, ULK4, SYMPK, GIT2, BBC3,
TXLNGY, PCBP2, ATP6V0C, TAF5, CEBPB, CC2D1B, ZNF490, FDX2, BBS9, GPN1, TOB1, NDE1, SRD5A1, EIF3A, GHDC, METTL18, SLC9A8, SNUPN, EPB41, KDM2B, CGGBP1, SF3B1, POLR1G, EP300, HOXB7,
YPEL5, MLST8, GCNT3, ZBTB5, RTN4, RAD9B, MARVELD2, MCRIP1, TPRKB, EIF4E, PPOX, DNAH7, TMEM115, AP2B1, MIR1292, DCAF17, RREB1, AMOTL2, ARPC5, DAZAP2, CNOT6, PRAF2, MAFG, DDX11L2, BBS1,
GTF2IRD2, PLIN3, ARFGEF2, KIAA0513, PSMD11, SNORD1C, CEP63, MIR3928, NBN, FBF1, SFR1, CLCF1, GSK3A, UBFD1, CASD1, MIR4522, GAS5, MAPRE2, ABCC2, ABCA3, GADD45B, VEZT, CD8A, MIR148A, AARS1,
TCF12, CNNM2, P4HTM, COMMD1, UBQLN4, L3HYPDH, GUSBP3, OLMALINC, TRAPPC2L, PDIA4, JMJD1C, DDX18, COX7A2, CENPM, LATS2, YBX1, EIF1AD, TLCD3A, UPF2, RIMOC1, SRSF8, MIEF1, MPLKIP, SNORD28, C3orf18,
DAZAP1, ZNF598, PIP4P1, ANXA4, QTGAL, RAD51L3-RFFL, SAXO2, CENPF, HSD11B1L, DPH7, OIP5-AS1, SCPEP1, SHMT1, UBE2S, ZNF81, AHR, TCERG1, H3C14, SCAMP4, USO1, PRORP, BOLA2, D2HGDH, WTAP, DYRK1A,
E2F6, UCKL1, PNRC1, MFSD1, MPG, SNAPC5, ANKHD1-EIF4EBP3, AOPEP, BANF1, DNAAF2, CPSF1, CCAR1, SLC16A1, WDR77, CYSRT1, ARL5A, PDP1, RPS9, DCAKD, MIR3917, DBP, BEST4, GNB2, NFKBIB, GOLGA5,
GATAD1, ANKRD13A, RRAGB, VPS25, GIN1, NOL11, KRR1, ANLN, SIRAL1, NLE1, SLC51B, RNU4ATAC, CHMP4A, FAAP100, PLEKHM3, DENND6A, RND1, LUC7L2, TMEM222, PES1, SLC39A13, HLTF, HOXD10, RRAGC, MRPS28,
SRP54, NDUFA9, SLC15A4, COMMD9, TSNARE1, CLN3, WDR88, SLC67A1, NUP54, ZSCAN2, ATP7A, TNRC18, MIF, IFT46, IER5, AGPAT5, WASH7P, TRIM2, TMEM192, AQR, HOXC10, ZNF786, DRC9, LOC100630918, RABEP1,
TRMT6, NANP, VPS35, SECISBP2, WDR33, MIR636, ANKRD33B, KBTBD4, VMA12, EME1, GTF2H2, CCDC9, SRSF3, NDUFB2, ATP5ME, CLIP4, SLC60A2, PSMA5, PNO1, SNIP1, UBE2Q1, ACP2, HES6, XXYLT1, SLC27A1,
ARMC1, ADPGK, LOC439994, TLE6, TMEM179B, SH2D5, PCBP1, RGS5, MTMR8, THAP6, ADNP, FAM117B, TATDN2, STAG3L3, DOP1A, TBK1, LOC652276, MIR554, ADAR, FADS1, CEP95, HSCB, ZNF318, SNX30, FBXO22,
BMS1P1, ATP6V0D1, ADAT3, SMAD6, VASN, YTHDF3, GNPDA1, GPN3, LOC283922, GCN1, CBX8, PGAP4, LOC284023, TP53I3, PTK2B, DUS3L, PDE4A, KPNA3, TIMM22, CHMP5, KAT5, BCL2L12, LOC646903, ALDH16A1, BEX4,
DEPDC7, PSMB3, SASH1, LOC100132356, SLC39A8, PRR5-ARHGAP8, SPRYD7, PPIL3, HMOX2, RFK, SNRPD3, DZIP1, PSMG1, GYG1, BLOC1S1-RDH5, TSEN15, MIR1908, RNLS, MIRLET7I, PTPRS, GMPPB, NDUFS3, DDX59, MRPL45, SPATA2L,
CDC50A, ASPH, CALR, H2BC20P, FRAS1, DCAF10, HNRNPLL, TMEM42, DBI, STK4, MTDH, POGLUT2, NPTN, SELENOH, PTGR2, ARL4A, ZC3H11A, PTPRF, ARMC6, JPX, CAPRIN2, MARCHF8, RTTN, HS1BP3, NOTCH2,
NMNAT3, SMCR8, GID8, ZNF789, UCK2, RAB29, MGME1, ADCK1, PLCG2, GRPEL2, DNAJB12, MTAP, SEC22B, LAMTOR4, HNRNPF, TMED2, MIR1915, ALDH3B1, ILRUN, HOXD1, ZCCHC4, DRC10, COPS8, HIVEP1, GDF5,
LRIG3, LSM3, CAD, NFYC, SET, FOXO3, GTF3C4, CABIN1, PRKCSH, TIMM9, TOR3A, RPS28, SEC24A, DYRK1B, KNOP1, DHDDS, AMZ2P1, C17orf75, NAP1L5, TRAPPC2B, TRAPPC6A, HEXA, LINC00471, MANBAL, GIPC1,
PLEKHG2, PRRC2C, MIR657, MAMSTR, TMEM41A, ENO2, OR2A14, MRPL16, ZNRD2, APTX, ZNF800, GOLT1A, PPP4R1L, USP36, CS, MTG1, ANO9, CCNT1, RHOG, TARBP2, NMRAL1, LSM5, KNTC1, SNHG8, PRPF39,
METTL1, POFUT4, CAMTA1, PCM1, INO80B-WBP1, RPL10A, LACTB2, TLE3, DHX34, HSPA9, CLN6, JRK, ASPNAT, ZC3H15, POLR1B, NSUN4, UBAP2L, PDE12, MRPS12, U2AF2, MARS1, NEUROD1, BEX2, SCAND1, FGF2,
RAMAC, MTR, GDPD5, PRXL2A, HSD17B7, FERRY3, TCEAL1, GUSBP2, TPP1, WASHC2A, NPTX1, EEF1B2, LOC100505549, AGTRAP, ESYT1, NDUFB6, MORF4L2, XRCC3, CERK, PET117, PSCA, CDK20, COQ7, MIR320A, SLC9A5,
PTTG1IP, TXNL1, TMEM101, FAM86FP, ANKHD1, LYNX1, CHIC1, PUS1, WDR17, NR6A1, B3GAT3, MIR3065, CASP9, GARS1, ETF1, MITD1, DUSP28, SH3GL1, MTMR9, ZNF280A, DNAJC9, ACAT1, GATA4, ATXN1L, RSRC2,
PRR19, NCLN, HEMK1, SARS2, TAF10, YME1L1, HECA, LRFN4, PIGL, DIMT1, XKR9, CREB3, LTN1, RNF146, BOLA2B, ADCY3, TRIM46, KLF12, NSD3, YPEL2, TRIM37, ARSK, HSDL1, THOC3, OPA3,
NSUN2, STAG3L1, PTPDC1, CD63, PPCS, CTSF, G6PC3, AP3D1, NOP56, VMA22, ZNF554, TLN1, ARHGAP45, TIPE1, NKX3-1, NR1D1, PILRB, CIAO2A, LOC100506713, DPY19L2P3, LRRC40, H2AC19, IRF9, CYB5D1, ZNF565,
GPBP1L1, LINC00324, SNORA80B, GALE, EIF4EBP1, ANKRD36, RPS3, SLC35F6, PNN, CAMLG, SNORA26, PPP1R3D, RAB22A, DNAJC8, AGBL5, RPP14, MAN2C1, EXD2, ACADSB, DNM1L, SIRT2, VPS37C, RIC1, MIR4531, ATP6V1D,
SRPRA, HOXB6, MTMR14, RUVBL1, DENND10, LAMTOR2, FAM216A, NME4, UTP3, GUSBP11, ZNRF2P1, OSGEPL1, DBF4, TIPARP, TSC22D2, GLOD4, NKAP, GPSM2, PUM3, ARID2, RALGDS, UBE2B, TPD52, FKBP15, ALOXE3,
SRRM1, XPNPEP1, STX4, UBE2Q2P2, RAB3GAP2, LRRC41, NARF, CSRNP1, MED11, CEBPA, TCF25, CIART, RC3H2, NDUFA7, UQCRH, TEX30, CCNB2, C1orf198, SPNS1, DMAP1, SYT13, YBX3, EPB41L4B, ST6GALNAC3, PRELID1,
AFF4, TARS2, RPUSD4, KAT6A, CANX, CTU2, ZNF783, SPOCD1, KATNB1, SIRT1, WDR43, NOL6, GRK4, TEAD1, SBDSP1, PLEKHG3, SNRPA1, FAM86B1, SNX1, TUBB4B, USP3, EML4, TRMU, PXDC1, HLA-E,
LYSMD1, GTF2H1, RUSC1-AS1, SCFD2, C12orf43, CTTN, H2AC20, GPR176, TTC9B, RBM18, HERC5, AP5Z1, POC1A, BPTF, FOXRED2, PNPLA7, MPST, PLS1, GALC, COPRS, TSLIG1, TOR1AIP2, APP, SLC25A44, PMS2P4,
SSR1, KLHL22, DSTYK, PTRH2, PSAP, EEF1D, KLC4, MON1A, TOLLIP, C4orf46, ADRM1, CCDC124, OPA1, KCNH4, OR1A1, YTHDF1, DMAC2L, CYRIB, ZBED8L, MAX, MAGI2-AS3, MIR1281, ABHD12, BTF3, PHF20,
SUGT1, LAMTOR3, TPD52L2, TNRC6B, TCP1, SSBP3, NECAP2, PLEKHA6, C6orf52, CLPSL2, HEXIM1, SLC25A21, PITPNC1, FASTKD4, SH2D4A, LGALS8-AS1, ZNF503, HSPBAP1, VPS35L, NCAPH, SLC66A1, LRRC3, GRAMD1A, GADD45G, CYCS,
PIM3, CTSB, RPLP1, APEX1, RHEB, SNORA67, SLC39A11, SNORD101, SDF4, PRMT3, ACAD9, SULT2B1, TMEM259, TGS1, NFATC2IP, CWC27, NPAS4, ZSWIM7, IST1, SERF2-C15ORF63, UBAP2, ATF1, ZSCAN22, PSMD3, LAPTM4A,
C10orf88, GNAI1, BLOC1S3, SF3A3, MAD2L1, NPM1, BICC1, HMGN1, CDK5R1, LINC02381, ELOVL7, MTCH2, CDV3, MRPS31, TMEM108, PTGES2, MCCC2, EIF3B, ZFP36L2, RRN3P3, ZBTB37, HOOK2, COMMD4, SNHG29, CDK4,
PGAP2, ATP5F1E, STX16, ANKRD40, MIAT, AHCYL2, ALG1, NOL10, TIMM13, RPSA, TRIM25, CDC37, RAB3IL1, ATOSA, ANXA6, SLC31A1, DENR, TOGARAM1, TYW1B, CAGE1, CLDN7, DNAJB9, DHX58, LOC100270746, HOXD11,
ELAVL3, HTATIP2, SETD5, CDK5RAP1, LOC645513, MARF1, MIR3190, SNAP29, HMGN2, WDR62, NFXL1, UBA1, PARD6B, NIP7, PPM1E, IMP3, MVP, NFE2L1, SAE1, CENPN, SCARNA16, TRAPPC8, MELTF, ADCK5, SLC25A5,
MTX3, TMBIM6, TAOK3, MAP4K1, TESK2, PNISR, PTDSS1, MED18, RCL1, TCEAL4, GPR108, SLFN5, ECI1, PPP6C, HDAC7, IER5L, RAD9A, ITGB3BP, CACFD1, SCAI, NFATC3, ZNF570, TIMM29, MIR3175, PTMA,
AKAP12, NR5A2, NUP188, OSBPL2, SLC25A33, THAP5, GSPT1, PLK1, PAWR, FLVCR2, UQCC2, LRRC37A3, TTC3, PPT1, UTP20, ACLY, RFX5, OTUD1, RPL29, CDK5RAP2, NDUFS7, IKZF5, WIPI1, TTC33, FIS1,
PHYH, FADD, CCDC25, MIR141, MYL12A, HSF2, LMLN, NRBF2, ANKRD36B, GID4, PTCH1, MIEN1, ZNF221, PIH1D1, ZNF644, KDM6A, FOXRED1, TBC1D8, KHK, SYPL2, FLJ42351, CWF19L1, MLLT1, SHPK, METTL9,
MYL2, GLA, GEMIN7, LOC100129917, ACOT7, SP100, EIF4A3, BRCA2, PHB2, CDK12, QKI, IQCK, PRICKLE3, ORC4, UBXN1, RHNO1, MALAT1, GATA5, SCYL1, SLC20A1, WWP2, PRMT1, LDHA, SSBP1, MTSS2,
KIF16B, SNORD114-28, FEN1, ANK2, WBP2, NADK, SLC7A5P1, DDIT3, ZNF268, KANK2, NTHL1, FAM86C1P, UBE2C, UQCC5, WASHC2C, MTFP1, HNRNPA3, SDAD1, NCBP1, CAMK1, LNPEP, RAB4B-EGLN2, NUP35, RAP1B, CDCA2,
STAT6, OGFOD2, SLC25A46, CDKL2, CDC7, CUTA, MED28, PLD6, RIOK1, RPL23, ASL, DNAAF19, HEATR1, MTERF3, MBD5, SSR3, METTL26, CCDC191, DLEU2, MYDGF, TIA1, STAT2, ASPSCR1, ZBTB47, NCBP3,
SNORD104, TRAPPC3, E2F1, ZFX, SPCS2, ARRDC4, STX3, UHRF2, MRPL1, TOM1L2, RAB24, SLC33A2, BIVM, GLUL, MCOLN1, ELOVL4, UBXN6, TELO2, SLC2A13, PHPT1, DUSP3, NEU1, RPS17, ID1, PIP4K2C,
TMED7, PHF23, ANAPC15, HOTAIRM1, SMIM12, TUBA1A, TBCE, RANGRF, CMC2, GTF2H2C_2, PDS5A, MIR3687-1, HNRNPU, STAG3L2, GAR1, ZNG1F, CAPN10, TCEAL8, ZER1, DHX35, SLC2A8, SEPTIN3, RBSN, CDK7, ATP6AP1,
EXOSC1, GNL2, EEF1AKMT3, NYAP1, TANGO6, MRPS18C, MBTPS2, CDH15, SACK1G, PI4K2B, HPD, PSMD8, RARG, EIF2B3, PICALM, ATP6V0E2, SURF6, SCAP, SLC26A1, RUSC2, SMC3, ATOH7, PRKAR2B, CPEB4, CD2BP2,
LRP12, CTSA, SNX16, CDC16, C9orf85, BTBD7, MAP3K10, PNMA6B, TNNC1, MT2A, TMEM198B, PCED1A, DENND10P1, ARHGEF10, OSTM1, MIR200C, TOP3B, SYNRG, DLG2, USPL1, ATL2, TM7SF3, DRC3, MIR181A2HG, SLC37A4,
ADGRF4, EYA3, DDX54, ORC6, MRPL18, GKAP1, LOC100289361, ATP6V0B, DESI2, STX8, HNRNPM, ZNF593, LIPT1, SLX1A, ATP5MF-PTCD1, DHX8, ZBTB40, TRNT1, LPXN, STT3B, TM9SF4, AMDHD1, SNHG7, CDCA4, UPF3B,
CHSY1, SETD6, MTHFD2L, HOXC9, NISCH, MET, JKAMP, LNPK, PSMD9, SNHG20, SGSH, CYB5R5, ATG3, GABARAP, ETFDH, KIAA0232, SENP1, RHEBL1, BCAS3, ST3GAL5, GUSB, MUS81, MAPK12, MBTD1, POLR3E,
TXNIP, JMJD4, DAGLB, MICOS13, VMA21, WDR19, SLK, REXO2, SLC35A5, ZNF767P, KCTD9, SOCS5, DUSP1, KLHL20, NAGK, FZD2, SLC19A2, MIR3193, CLCN4, SNORD74, KLF6, LOC100506804, TMA7, PEX3, ACAP2
